vacuolar proton-transporting V-type ATPase complex (GO:0016471)
Saccharomyces cerevisiae, YeastEnrichr library GO Cellular Component 2018

Set type: genes annotated to a Gene Ontology cellular component

Genes (17):
- PFK1 (6-phosphofructokinase subunit alpha)
- PFK2 (6-phosphofructokinase subunit beta)
- STV1 (H(+)-transporting V0 sector ATPase subunit a)
- VMA1 (H(+)-transporting V1 sector ATPase subunit A)
- VMA10 (H(+)-transporting V1 sector ATPase subunit G)
- VMA11 (H(+)-transporting V0 sector ATPase subunit c')
- VMA13 (H(+)-transporting V1 sector ATPase subunit H)
- VMA16 (H(+)-transporting V0 sector ATPase subunit c'')
- VMA2 (H(+)-transporting V1 sector ATPase subunit B)
- VMA3 (H(+)-transporting V0 sector ATPase subunit c)
- VMA4 (H(+)-transporting V1 sector ATPase subunit E)
- VMA5 (H(+)-transporting V1 sector ATPase subunit C)
- VMA6 (H(+)-transporting V0 sector ATPase subunit d)
- VMA7 (H(+)-transporting V1 sector ATPase subunit F)
- VMA8 (H(+)-transporting V1 sector ATPase subunit D)
- VMA9 (H(+)-transporting V0 sector ATPase subunit e)
- VPH1 (H(+)-transporting V0 sector ATPase subunit a)
